Organism: Gallus gallus
Source: Gene Ontology annotations
Aspect: molecular function
Evidence codes: IEA electronic annotation

Genes annotated directly (2):
- NMT2 (N-myristoyltransferase 2): enables, IEA
- NMT1 (N-myristoyltransferase 1): enables, IEA

GO term: peptidyl-lysine N6-myristoyltransferase activity
Catalysis of the transfer of a myristoyl group to the N6 nitrogen atom on a lysine residue of a peptide or protein molecule.
Identifier: GO:0018030
Parent terms: is a myristoyltransferase activity; is a catalytic activity, acting on a protein
